Organism: Homo sapiens
Source: GenCC gene-disease validity submissions

Genes (1):
- SAMHD1 (SAM and HD domain containing deoxynucleoside triphosphate triphosphohydrolase 1): limited (autosomal dominant, Ambry Genetics)

Disease: chilblain lupus 2
Identifier: MONDO:0013739
